Organism: Homo sapiens
Source: Probes & Drugs

Targets (8):
- PRKDC (protein kinase, DNA-activated, catalytic subunit): biochemical pActivity 4.32
- PIK3CD (phosphatidylinositol-4,5-bisphosphate 3-kinase catalytic subunit delta): biochemical pActivity 8.0
- PIK3CA (phosphatidylinositol-4,5-bisphosphate 3-kinase catalytic subunit alpha): biochemical pActivity 5.02
- ABL1 (ABL proto-oncogene 1, non-receptor tyrosine kinase): biochemical pActivity 4.77
- MTOR (mechanistic target of rapamycin kinase): biochemical pActivity 4.3
- PIK3CB (phosphatidylinositol-4,5-bisphosphate 3-kinase catalytic subunit beta): biochemical pActivity 6.17
- SRC (SRC proto-oncogene, non-receptor tyrosine kinase): biochemical pActivity 4.77
- PIK3CG (phosphatidylinositol-4,5-bisphosphate 3-kinase catalytic subunit gamma): biochemical pActivity 6.7

Compound: PIK-294
